microRNA set: P-type monovalent copper transporter activity (GO:0140581)
Species: Mus musculus
Database: miEAA, GO Annotations indirect mature

microRNAs (9):
mmu-miR-466b-3p mmu-miR-466m-3p mmu-miR-15a-5p mmu-miR-466p-3p mmu-miR-466f-3p mmu-miR-1b-5p mmu-miR-466o-3p mmu-miR-124-3p mmu-miR-466c-3p
